microRNA set: metallopeptidase activity
Species: Mus musculus
Database: miEAA, miRPathDB GO Molecular function mature

microRNAs (8):
- mmu-miR-148a-3p
- mmu-miR-148b-3p
- mmu-miR-152-3p
- mmu-miR-1927
- mmu-miR-1933-3p
- mmu-miR-1960
- mmu-miR-582-5p
- mmu-miR-7a-5p
